Organism: Mus musculus
Source: miEAA, miRWalk GO mature

microRNAs (12):
mmu-miR-340-5p, mmu-miR-7b-5p, mmu-miR-23b-3p, mmu-miR-34b-5p, mmu-miR-124-3p, mmu-miR-15a-5p, mmu-miR-26a-5p, mmu-miR-743a-3p, mmu-miR-541-5p, mmu-miR-425-5p, mmu-miR-24-3p, mmu-miR-122-5p

microRNA set: GO0006099 tricarboxylic acid cycle
